UBA5
Homo sapiens, Enrichr library BioPlex 2017

Set type: proteins that physically interact with the named protein or belong to its complex
Resource: http://bioplex.hms.harvard.edu/

Genes (16):
- ATP6V1D (ATPase H+ transporting V1 subunit D)
- CRMP1 (collapsin response mediator protein 1)
- UFM1 (ubiquitin fold modifier 1)
- GAPDHS (glyceraldehyde-3-phosphate dehydrogenase, spermatogenic)
- KLHL8 (kelch like family member 8)
- PNMA1 (PNMA family member 1)
- TP53RK (TP53 regulating kinase)
- BOLL (boule RNA binding protein)
- PECR (peroxisomal trans-2-enoyl-CoA reductase)
- GABARAPL2 (GABA type A receptor associated protein like 2)
- FGL1 (fibrinogen like 1)
- ACOX1 (acyl-CoA oxidase 1)
- MREG (melanoregulin)
- UFC1 (ubiquitin-fold modifier conjugating enzyme 1)
- LOC81691
- CDC20B (cell division cycle 20B)
